Organism: Mus musculus
Source: miEAA, miRTarBase mature

microRNAs (4):
mmu-miR-322-5p, mmu-miR-15b-5p, mmu-miR-195a-5p, mmu-miR-16-5p

microRNA set: Arl2
